PMC8004153 F3
Homo sapiens, Enrichr library PFOCR Pathways 2023

Study: PMC8004153
Set type: genes read from a pathway figure of a published paper
Resource: https://pfocr.wikipathways.org/

Genes (9):
- CDH1 (cadherin 1)
- IFNG (interferon gamma)
- IL22 (interleukin 22)
- IL22B
- SMAD2 (SMAD family member 2)
- SMAD3 (SMAD family member 3)
- SMAD4 (SMAD family member 4)
- SMAD7 (SMAD family member 7)
- TGFB1 (transforming growth factor beta 1)
